Compound: PHENOL RED
Species: Homo sapiens
Database: DSigDB
Evidence: PubChem bioassay activity

Targets (4):
- CYP1A2 (cytochrome P450 family 1 subfamily A member 2)
- ESR1 (estrogen receptor 1): Potency 14.9601 uM
- PTGER2 (prostaglandin E receptor 2)
- SMAD3 (SMAD family member 3)
